Organism: Xenopus tropicalis
Source: Gene Ontology annotations
Aspect: biological process
Evidence codes: IBA biological aspect of ancestor

Genes annotated directly (1):
- sh3gl2 (SH3-domain GRB2-like 2): involved in, IBA

GO term: membrane tubulation
A membrane organization process resulting in the formation of a tubular projection. This may face inwardly (as in tubular membrane invaginations) or outwardly (as in endosomal tubules).
Identifier: GO:0097749
Parent terms: is a membrane organization
